Organism: Homo sapiens
Source: DSigDB
Evidence: kinase inhibitor profiling, Roche panel

Targets (2):
- FLT3 (fms related receptor tyrosine kinase 3): Ki 3.98107 nM
- RET (ret proto-oncogene): Ki 10.0 nM

Compound: 6-(4-METHYL-1-PIPERAZINYL)-N-(5-METHYL-1H-PYRAZOL-3-YL)-2-[(1Z)-2-PHENYLETHENYL]-4-PYRIMIDINAMINE
